Gene list: slc22a2
Species: Homo sapiens
Database: Harmonizome dataset GeneRIF Biological Term Annotations
Description: solute carrier family 22 (organic cation transporter), member 2. Polyspecific organic cation transporters in the liver, kidney, intestine, and other organs are critical for elimination of many endogenous small organic cations as well as a wide array of drugs and environmental toxins. This gene is one of three similar cation transporter genes located in a cluster on chromosome 6. The encoded protein contains twelve putative transmembrane domains and is a plasma integral membrane protein. It is found primarily in the kidney, where it may mediate the first step in cation reabsorption. [provided by RefSeq, Jul 2008] (NCBI Entrez Gene Database, 6582)
Set type: biological term
Association: gene-biological term associations from literature-supported statements describing functions of genes
Measurement: association by literature curation

Genes (3):
- SLC22A2 (solute carrier family 22 member 2)
- SLC22A1 (solute carrier family 22 member 1)
- SLC22A3 (solute carrier family 22 member 3)
